microRNA set: Hfe effect on hepcidin production
Species: Homo sapiens
Database: miEAA, miRPathDB WikiPathways mature

microRNAs (1):
hsa-miR-100-5p
